# PMC6710056-aging-11-102139-s006.xlsx-down Methy Gene Info-Gene

Organism: Homo sapiens
Source: Enrichr library Rummagene signatures
Set type: gene sets mined from supplementary tables of open-access papers
Resource: https://rummagene.com/

Labelled down (229):
XXYLT1, FAM162A, ENY2, DGAT2L6, AWAT2, NOX4, SCOC, KIAA0232, H2BC11, TMEM94, ZNF180, RUMY2, SNTB1, GALNT5, SLC30A5, UGT1A6, ALPI, RSL24D1, XRN2, BMF, CNNM4, SOX9, FOXJ1, CCDC40, BRSK2,
FAP, SHOX2, PPP2R2C, ATG9A, EIF3A, RBIS, LRMDA, NECTIN3, CEP70, FABP6, RUMY4, TSGA13, BBOX1, LGALS1, EIF4EBP1, ROR1, CRCP, PIP4P1, WFDC5, CASP1, PRUNE1, UBTD2, MRPS14, NACA, MTTP,
ING3, DMRTB1, MMP14, RAMP1, HEPH, PDE6C, S100A6, PSMB8, CD248, EPG5, APOBEC3G, NME2P1, RALGAPA1, NME2, BRSK1, STK33, SNRPD2, MRPS15, TRIM23, TCF7L1, GBGT1, ATP5PB, ZBTB9, SLC67A1, HIBADH,
CALU, APOBEC3B, LIMD1, INMT, ATP4B, WDR38, CNIH4, IGFBP5, GNS, MRPS33, TMEM51, ALPP, ADAM9, SDHD, PSMA5, TMEM106A, SMIM20, SLC39A8, FZD7, GLB1, LAMA2, FRRS1, PRNP, PSD2, NAV3,
OSTC, RAB11FIP4, LOX, POLR1G, PHLDA1, SAA2, ATF5, CPXCR1, SUPT6H, SFRP4, NT5C2, NME1-NME2, CEP290, PON2, MLLT6, HPD, CENPE, IL17B, SCLT1, PNPLA7, IL4, ZCCHC9, ANKRD53, PTAFR, TNRC6C,
APOBEC3H, PDLIM2, CYP11A1, VRK1, PAK1IP1, DARS1, EHD2, CEACAM21, NTNG2, P3H4, NUSAP1, GNG11, MAB21L1, APOA4, ALPG, GSDMD, FUCA1, H1-3, RPL5, TNFRSF19, SLC22A17, ASCL1, VIM, NBAS, LPAR6,
IKBIP, FKBP10, RRAS, C1QTNF1, MBD2, RPS3A, ZMYND11, PSME2, RUVBL1, RB1, MS4A10, NOTCH3, ZNF706, PDPN, H2BC5, AEBP1, TMEM154, DNAJB9, RUMY1, MCM2, CAMP, CCSER2, TCP10L, CEP20, POU5F1B,
SLC68A1, USF3, MRPS23, SNCAIP, SLC2A10, IGF2BP3, NUP205, PPP1R1B, SAA1, ARHGDIG, CHI3L1, SF3B3, DDAH2, ZNF217, GIT1, TAFA5, SERPINI1, TBCA, PPIC, CLU, APOBEC3D, EZH2, WDR93, CHCHD3, SRI,
KARS1, MAP1LC3A, C1QBP, MEOX2, CCT7, GALM, ANTXR2, PC, THRA, APOBEC3F, MAML2, RUMY3, ANKS1B, EIF3M, TSLIG1, RACK1, EFEMP1, CCT6A, MOV10, PRCP, TIMM8B, LOXL3, BCL2L14, ERBB2, RBPMS,
COL18A1, RASGRF1, POU5F1, PSMD5

Study: PMC6710056
